PIK3CD (Homo sapiens): relations recorded in curated interaction databases

PIK3CD interacts with AKT2 (BioGRID) [PMID 26344197]; ASCC2 (IntAct/BioGRID/HPRD) [PMID 16169070]; CD37 (IntAct) [PMID 22624718]; CRK (BioGRID) [PMID 19380743]; DDR1 (IntAct) [PMID 22057045]; ERAS (HPRD) [PMID 12774123]; HRAS (IntAct/BioGRID/HPRD) [PMID 9113989, 10922060, 11739523, 22020336]; IL3 (HPRD) [PMID 9113989]; IL4 (HPRD) [PMID 9113989]; IRS2 (HPRD) [PMID 9113989]; KITLG (HPRD) [PMID 9113989]; MCRIP2 (IntAct/HPRD) [PMID 16169070]; NCK1 (IntAct) [PMID 17474147]; PIK3CG (BioGRID) [PMID 9113989]; PIK3R1 (IntAct/BioGRID/HPRD) [PMID 9113989, 10358772, 18641334, 21827948, 22020336, 24165795 and 4 more]; PIK3R2 (BioGRID/HPRD) [PMID 9113989, 10358772, 19380743]; PIK3R3 (IntAct/BioGRID) [PMID 28514442, 32296183, 33961781]; RALY (IntAct/HPRD) [PMID 16169070]; TAGLN (BioGRID) [PMID 22798525]; TNIP1 (BioGRID) [PMID 17632516]; TNPO2 (IntAct/HPRD) [PMID 16169070]; TOP3B (BioGRID) [PMID 35748872]; ZDHHC18 (BioGRID) [PMID 30658672]; ZDHHC23 (BioGRID) [PMID 30658672].
PIK3CD is in a complex with PIK3R1 (IntAct) [PMID 10372961, 10508235, 11114738, 13678960, 14681455, 15689573 and 6 more]; PIK3R2 (IntAct) [PMID 9113989, 10372961, 10508235, 14681455, 15996891, 16307172 and 4 more]; PIK3R3 (IntAct) [PMID 14681455, 20379207, 24587488].